# mir200c

Organism: Homo sapiens
Source: Harmonizome dataset GeneRIF Biological Term Annotations
Set type: biological term
Association: gene-biological term associations from literature-supported statements describing functions of genes
Measurement: association by literature curation

Genes (43):
BMI1, BRD7, CXCL8, ELAVL1, EP300, FAS, FBLN5, FHOD1, GATA4, HGF, HMGB1, HTT, IKBKB, KRAS, MIR126, MIR141, MIR150, MIR155, MIR200A, MIR200B, MIR200C, MIR203A, MIR205, MIR21, MIR210,
MIR211, MIR27B, MIR34A, MIR371A, MIR429, NTF3, NTRK2, PIN1, PMAIP1, PPM1F, PTPN13, RECK, SOX2, TIMP2, USP25, VEGFA, ZEB1, ZEB2
